# fatty acyl-CoA hydrolase activity

Organism: Canis lupus familiaris
Source: Gene Ontology annotations
Aspect: molecular function
Evidence codes: IBA biological aspect of ancestor; IEA electronic annotation

Catalysis of the reaction: a fatty acyl-CoA + H2O = a fatty acid + CoA + H+.

Genes annotated directly (5):
- ACOT13 (acyl-CoA thioesterase 13): enables, IEA; IBA
- ACOT8 (acyl-CoA thioesterase 8): enables, IEA; IBA
- BAAT (bile acid-CoA:amino acid N-acyltransferase): enables, IBA; IEA
- LOC481634: enables, IBA; IEA
- THEM7 (thioesterase superfamily member 7): enables, IBA; IEA

Genes annotated directly: enables, IEA (7):
- ACSBG2 (acyl-CoA synthetase bubblegum family member 2)
- ACAA2 (acetyl-CoA acyltransferase 2)
- ABCD2 (ATP binding cassette subfamily D member 2)
- ABCD1 (ATP binding cassette subfamily D member 1)
- ACOT7 (acyl-CoA thioesterase 7)
- ACOT6 (acyl-CoA thioesterase 6)
- ACOT9 (acyl-CoA thioesterase 9)

Further genes annotated to more specific terms (8):
HIBCH, DESI2, CLN5, MBLAC2, PLA2G6, THEM5, ACOT11, HADHA

Identifier: GO:0047617
Synonyms: acyl-CoA thioesterase activity; acyl-CoA thiolesterase activity
Parent terms: is a acyl-CoA hydrolase activity
Child terms with annotated genes: medium-chain fatty acyl-CoA hydrolase activity (2); long-chain fatty acyl-CoA hydrolase activity (10); very long-chain fatty acyl-CoA hydrolase activity (1); short-chain fatty acyl-CoA hydrolase activity (1)
